Organism: Homo sapiens
Source: Harmonizome dataset CCLE Cell Line Gene CNV Profiles
Set type: cell line
Association: gene-cell line associations by copy number variation of gene across cell lines
Measurement: copy number variation by microarray

High copy number (949):
LINC00977, PPRC1, NOLC1, LDB1, HPS6, PITX3, ELOVL3, GBF1, VAV1, ARMH3, FLJ25758, ADGRE4P, MBD3L2, MBD3L3, MBD3L4, MBD3L5, ADGRE1, ARHGEF18, INSR, ZNF557, GOLM2, C12orf75, FRMD5, APPL2, MIR1207,
MTHFD2L, LINC02870, PWWP2B, LRRC27, INPP5A, MIR4302, ZNF501, ZNF502, KIAA1143, KIF15, MIR564, TMEM42, ZDHHC3, TGM4, XCR1, CCR1, LARS2-AS1, CXCR6, LIMD1-AS1, LIMD1, SELENOK, ACTR8, CHDH, LARS2, DUSP7,
LINC00696, MIR1206, TEX264, IQCF4P, GRM2, IQCF3, IQCF6, ITIH1, IQCF1, IQCF5, NEK4, GNL3, SNORD19B, SNORD69, SPCS1, SNORD19, GLT8D1, IQCF2, DCAF1, MANF, RBM15B, MIR4787, C3orf18, HEMK1, CISH,
MAPKAPK3, WNT5A, ZMYND10, CYB561D2, NPRL2, TMEM115, PRKCD, RTP3, CLEC3B, EXOSC7, CDCP1, CCR5, CCR3, CCR2, SPATA12, SLC6A20, TMEM158, CCR9, RFT1, CCRL2, LTF, PDE12, ABHD14B, RPL29, ACY1,
GPR62, RRP9, PCBP4, ABHD14A, PARP3, NAA80, IFRD2, HYAL3, ABHD14A-ACY1, HYAL1, HYAL2, TUSC2, IL17RB, SACM1L, CACNA2D3-AS1, LRTM1, RBM5-AS1, TASOR, FYCO1, TOPAZ1, MIR135A1, GLYCTK, POC1A, BAP1, RBM6,
CCDC66, MIR1205, STIMATE, MUSTN1, STIMATE-MUSTN1, ITIH3, ITIH4, RAD54L2, MST1R, MON1A, CACNA1D, USP19, QARS, MIR191, DALRD3, MIR425, NDUFAF3, WDR6, IMPDH2, P4HTM, QRICH1, NICN1, APEH, MST1, TCTA,
AMT, ELP6, DAG1, ASB14, CACNA2D2, CDHR4, ZNF35, ZNF197, ZNF660, AMIGO3, GMPPB, RNF123, INKA1, MIR5193, IP6K1, HESX1, MIRLET7G, WDR82, DENND6A, ARHGEF3-AS1, ENAH, TLR9, ALAS1, TWF2, ARF4,
IL17RD, CRIPTO, LRRC2, LMNTD1, TMIE, ALS2CL, PRSS50, LOC100132146, LZTFL1, MIR138-1, GNAI2, LSMEM2, SEMA3B, RASSF1, ESRG, DNAH1, ABHD5, SEMA3G, NISCH, PHF7, TNNC1, MIR4271, C3orf62, CIMIP7, LAMB2P1,
CCDC71, LAMB2, KLHDC8B, PBRM1, UBA7, CAMKV, TRAIP, ARIH2OS, ARIH2, BSN, BSN-DT, APPL1, CSPG5, USP4, ERC2-IT1, MIR1226, PPM1M, TKT, RHOA, TCAIM, ZNF445, SNRK, RBM5, ZKSCAN7, STAB1,
IHO1, ETFRF1, DNAI7, DNAH12, NT5DC2, UQCC5, DHX30, GPX1, GADL1, LINC00693, SNRK-AS1, ARHGEF3, ANO10, SEMA3F, GNAT1, SLC38A3, MIR711, COL7A1, UCN2, DCP1A, SLC25A20, PRKAR2A, SLC4A7, EOMES, SLMAP,
NCKIPSD, SLC26A6, TMEM89, FBXW12, UQCRC1, FLNB, POMGNT2, PTH1R, PVT1, GASK1A, MYL3, NRADDP, CCDC12, SEC22C, SS18L2, VIPR1, DOCK3, TGFBR2, CELSR3, MIR4793, SMARCC1, CAMP, MIR4443, KRAS, AZI2,
CMC1, KCTD6, ACOX2, TREX1, IP6K2, ABHD6, DNASE1L3, CDC25A, ATRIP, PLXNB1, CCDC51, TMA7, CFAP20DC, PDHB, SPINK8, NME6, RPP14, LYZL4, MIR1204, MAP4, NBEAL2, HIGD1A, ACKR2, KRABD1, ZNF662,
NKTR, CYP8B1, SETD2, ZNF589, CACNA2D3, PFKFB4, ZBTB47, KLHL40, CCDC13-AS1, CCDC13, HHATL, FAM107A, PTPN23, MIR3938, PXK, PDE4DIP, ZCWPW2, KIF9, CCK, PRDX3, SFXN4, FAM3D, SHISA5, KLHL18, SIRPA,
PDYN, NAA20, RIN2, SIRPG, SCP2D1-AS1, SCP2D1, LOC100270804, LINC00652, LOC100289473, STK35, LOC100130264, DENND10, LINC00865, LINC00851, DZANK1, MIR3192, RBBP9, POLR3F, SMIM26, SEC23B, DTD1, APRG1, SNORD119, TGM6, SNRPB,
CRNKL1, TGM3, OVOL2, MGME1, KAT14, PET117, SNORD17, SNX5, LINC01433, PRNP, ADRA1D, MIR920, SLC4A11, ITPA, KIF9-AS1, RBMS3, PRNT, PRND, TMEM239, CPXM1, PCED1A, C20orf141, EBF4, VPS16, PTPRA,
MIR3616, EIF1B, FLRT3, SLC24A3, PRSS42P, RPP30, ANKRD1, NUDT9P1, TNKS2, PPP1R3C, FGFBP3, HTR7, BTAF1, TRAK1, KIF20B, FLJ37201, LINC00502, MIR107, PANK1, MARK2P9, ZNF343, SNORA51, NOP56, SNORD110, MIR1292,
SNORD86, SNORD57, SNORD56, IDH3B, CEP55, CYP26A1, CYP26C1, HHEX, SLC23A2, TMC2, RASSF2, BANF2, SMOX, MIR103B2, MIR103A2, CDC25B, CENPB, SPEF1, ADAM33, GFRA4, ATRN, SIGLEC1, MOBP, CPEB3, LZTS3,
DDRGK1, FASTKD5, UBOX5-AS1, AVP, UBOX5, OXT, GNRH2, MRPS26, DNAAF9, AP5S1, MARCHF5, TMEM230, PCNA, PCNA-AS1, LOC643406, LINC00658, LINC00654, CYP2C8, CYP2C9, CYP2C18, NDUFAF5, MAVS, ENTPD3, ENTPD3-AS1, RPL14,
MYC, ZNF621, ZNF620, ZNF619, ERC2, MIR26A1, VILL, PCGF5, GOLGA4, SLC16A12, IFIT5, IFIT1, IFIT1B, EXOC6, BFSP1, KIF11, RBP4, PDE6C, MYOF, LGI1, ADISSP, HSPA12B, SLC25A38, OSBPL10-AS1, DCLK3,
EPM2AIP1, SNORA6, RPSA, SNORA62, PANK2, RNF24, GORASP1, XIRP1, TTC21A, BTBD3, CCR8, CX3CR1, PROKR2, KIZ, LINC00477, ESF1, SEL1L2, HAO1, TMX4, WDR48, CYP2C19, EIF1B-AS1, SLC22A14, SLC22A13, BMP2,
MYD88, OXSR1, ACAA1, DLEC1, FFAR4, PLCD1, HECTD2, HECTD2-AS1, LIPM, LIPJ, GPCPD1, LIPN, LIPF, RNLS, IFIT2, IFIT3, XPNPEP1, ADD3-AS1, TRANK1, DSTN, IDE, RRBP1, CSRNP1, LIPA, ADD3,
FRA10AC1, UBE3A, CHGB, TRMT6, LRRN4, FERMT1, CRLS1, MCM8, MIR128-2, LIPK, MLH1, STT3B, PRLHR, SHLD1, JAG1, ISM1-AS1, ISM1, CDS2, SPTLC3, NKX2-4, LRRFIP2, PDCD6IP, STAC, MKKS, SNAP25,
SEPTIN14P20, SNORD115-47, SNORD115-44, SNORD115-42, SNORD115-45, MIR4679-2, MIR4679-1, MIR4678, MYRIP, DEFB132, SNORD115-48, FAS, FAS-AS1, ANKRD22, ACTA2, PIPSL, SNORD115-40, SNORD115-41, FAM204A, DEFB129, LAMP5, NOC3L, CLASP2, LOC339593, FBXL2,
INSM1, TRIB3, RAB11FIP2, SOX12, HELLS, STAMBPL1, CASC2, MIR346, ZCCHC3, OTOR, PCSK2, ADRA2A, RPL13AP6, SMNDC1, MINPP1, SNRPB2, PDCD4-AS1, BBIP1, SHOC2, MIR4680, SIRPD, PDCD4, ZNF860, CH25H, ACVR2B-AS1,
ACVR2B, PLCE1-AS1, ULK4, CACUL1, SMC3, NKX2-2, SLX4IP, RALGAPA2, TASP1, RBM20, GPAM, XRN2, MXI1, UBP1, SCN10A, ZNF133, RGR, GPR15LG, GHITM, LRIT2, LRIT1, C20orf202, SNORD115-1, TMEM74B, DEFB128,
OPN4, TCF15, CSNK2A1, SLC52A3, GLUD1, SNCG, ADIRF, MMRN2, SRXN1, DUSP5, ANKEF1, SNAP25-AS1, REXO1L1P, TBC1D20, DEFB126, DEFB127, CFL1P1, KLLN, SNORD115-23, SNORD115-35, SNORD115-28, SNORD115-22, PWAR4, SNORD115-26, SNORD115-38,
SNORD115-25, SNORD115-20, SNORD115-33, SNORD115-39, SNORD115-30, SNORD115-24, SNORD115-34, SNORD115-37, CNOT10, TMPPE, SNORD115-18, SNORD115-19, SNORD115-14, SNORD115-17, SNORD115-13, SNORD115-27, SNORD115-16, ITGA9, NRSN2, ATAD1, SUSD5, CRTAP, SLC35G1, CCR4, GLB1,
TRIM71, SOX5, OSBPL10, TBC1D12, FKBP1A, SDCBP2, SDCBP2-AS1, FKBP1A-SDCBP2, SNPH, NSFL1C, RBCK1, SIRPB2, GRID1-AS1, XYLB, EXOG, LOC100131496, PAX1, KIF16B, PLCE1, PSMF1, PAPSS2, LINC00858, CDHR1, SNORD115-2, PWAR1,
INA, SNHG14, RPEL1, PCGF6, NT5C2, FAM110A, WAPL, ANGPT4, AGAP11, BMPR1A, FAM25A, LDB3, ATP10A, FAM245A, MIR548Q, CST9L, SNORD115-32, SNORD115-21, SNORD115-31, SNORD115-15, SCN11A, SCN5A, PAK5, CFAP61, RAD21L1,
GPD1L, LINC00494, CTNNB1, LINC01432, NSMCE4A, CCDC172, GFRA1, MAGEL2, SORCS1, SNORD116-2, SNORD116-7, SNORD116-5, SNORD116-8, NHLRC2, MIR4483, DCLRE1A, PLEKHS1, SNORD116-6, SNORD116-9, SNORD116-3, SNORD116-17, SNORD116-20, SNORD116-14, SNORD116-29, SNORD116-19,
SNORD116-12, SNORD116-18, SNORD116-16, SNORD116-11, SNORD116-13, SNORD116-25, SNORD116-4, SNORD116-1, SNORD116-21, SNORD116-24, SNORD116-27, SNORD116-23, SNORD116-15, SNORD116-22, SNORD116-10, SNORD116-26, SNORD116-28, SNORD107, PWARSN, SNORD64, SNORD108, PWAR5, ENO4, CSTL1, SCRT2,
CST11, SETMAR, C20orf96, CMTM6, CST13P, CMTM8, CASP7, HABP2, CMTM7, ARPP21, CSE1L, NRAP, CST9, CST3, LINC02909, CST4, ZDHHC6, TACC2, PNLIPRP1, PNLIPRP2, PNLIP, PNLIPRP3, DYNC1LI1, NDN, TRUB1,
ADRB1, FHIP2A, SPMIP5, MIR3941, ARMS2, MIR4295, PLEKHA1, THBD, SSTR4, SHTN1, SNURF, NPAP1, GZF1, NAPB, NXT1, NTSR1, SNORD12, SNORD12C, ZFAS1, SNORD12B, DDX27, ZNFX1, STAU1, ZMYND8, LINC01056,
LINC00029, AFAP1L2, VAX1, KCNK18, MIR3663, EMX2, EMX2OS, SLC18A2, EYA2, NCOA3, BTBD16, CCSER2, RSPO4, LINC00656, CD93, PREX1, TDRD1, MIR2110, LINC00659, CNNM2, HSPA12A, MRGBP, OGFR, PWRN1, DPH3P1,
COL9A3, TCFL5, BHLHE23, DIDO1, PCMTD2, GID8, SLC17A9, ATE1, HAR1B, HAR1A, AS3MT, CYP17A1, BORCS7-ASMT, BORCS7, CST8, HTRA1, DEFB125, PDZD8, HELZ2, VWA2, SUMF1, ACSL5, TUBGCP4, MIR124-3, BCAT1,
TCF7L2, CCDC186, LOC284788, FOXA2, LINC00261, SOX18, C20orf204, RGS19, LKAAEAR1, NPBWR2, SNORD115-3, UCKL1-AS1, SAMD10, ZNF512B, PRPF6, SNORD115-4, SNORD115-6, TAF5, MIR4508, MKRN3, LOC63930, KCNB1, ELL3, GRID1, PPDPF,
ARFGAP1, MIR4326, TCEA2, MYT1, SNORD115-7, FLJ16779, SNORD115-8, YTHDF1, SNORD115-36, SNORD115-11, SNORD115-29, SNORD115-43, MTG2, PSMA7, C10orf88, SS18L1, LSM14B, CUZD1, ABLIM1, GMEB2, FGFR2, SNORD115-10, ARFGEF2, FNDC11, PTK6,
SRMS, SLCO4A1, SLCO4A1-AS1, INSYN2A, MIR1257, TP53BP1, EEF1A2, NKAIN4, ABHD16B, TPD52L2, MIR3196, BIRC7, FANK1, CHRNA4, MIR647, MIR1914, UCKL1, LOC399815, FAM24B, CALHM3, FAM24B-CUZD1, SULF2, LOC654342, MIR378C

Low copy number (100):
- MIR623 (microRNA 623)
- FKSG29 (FKSG29)
- ENKUR (enkurin, TRPC channel interacting protein)
- RSPH3 (radial spoke head 3)
- LINC00558 (long independently transcribed non-coding RNA 558)
- MIR1297 (microRNA 1297)
- MIR5007 (microRNA 5007)
- TP73 (tumor protein p73)
- UBAC2 (UBA domain containing 2)
- MET (MET proto-oncogene, receptor tyrosine kinase)
- ZNF815P (zinc finger protein 815, pseudogene)
- SMIM31 (small integral membrane protein 31)
- UBAC2-AS1 (UBAC2 antisense RNA 1)
- GPR183 (G protein-coupled receptor 183)
- GPR18 (G protein-coupled receptor 18)
- ZNF679 (zinc finger protein 679)
- RNU6-64P (RNA, U6 small nuclear 64, pseudogene)
- RNU6-71P (RNA, U6 small nuclear 71, pseudogene)
- RAB36 (RAB36, member RAS oncogene family)
- RBL2 (RB transcriptional corepressor like 2)
- CASC15 (cancer susceptibility 15)
- MYO16 (myosin XVI)
- WDR7 (WD repeat domain 7)
- NXPH1 (neurexophilin 1)
- MAD1L1 (mitotic arrest deficient 1 like 1)
- CHD6 (chromodomain helicase DNA binding protein 6)
- DOCK9 (dedicator of cytokinesis 9)
- SPX (spexin hormone)
- XKR6 (XK related 6)
- MIDEAS (mitotic deacetylase associated SANT domain protein)
- DEFA10P (defensin alpha 10, pseudogene)
- SPANXA2-OT1 (SPANXA2 overlapping transcript 1)
- TRIM16 (tripartite motif containing 16)
- ARSB (arylsulfatase B)
- MGAM (maltase-glucoamylase)
- ELAC1 (elaC ribonuclease Z 1)
- SHLD2P3 (shieldin complex subunit 2 pseudogene 3)
- MICAL2 (microtubule associated monooxygenase, calponin and LIM domain containing 2)
- MUC4 (mucin 4, cell surface associated)
- DCC (DCC netrin 1 receptor)
- NALF1 (NALCN channel auxiliary factor 1)
- HNRNPA1P33 (heterogeneous nuclear ribonucleoprotein A1 pseudogene 33)
- FAM95A (family with sequence similarity 95 member A)
- SIGLEC14 (sialic acid binding Ig like lectin 14)
- SMAD4 (SMAD family member 4)
- ANKRD20A8P (ankyrin repeat domain 20 family member A8, pseudogene)
- TNFAIP8 (TNF alpha induced protein 8)
- NPY4R (neuropeptide Y receptor Y4)
- TEKT4 (tektin 4)
- LOC442028 (uncharacterized LOC442028)
- MAL (mal, T cell differentiation protein (MAL blood group))
- MIR1539 (microRNA 1539)
- RPL17 (ribosomal protein L17)
- SNORD58A (small nucleolar RNA, C/D box 58A)
- SNORD58C (small nucleolar RNA, C/D box 58C)
- SNORD58B (small nucleolar RNA, C/D box 58B)
- C18orf32 (chromosome 18 open reading frame 32)
- RPL17-C18orf32 (RPL17-C18orf32 readthrough)
- MIR3152 (microRNA 3152)
- RRAGA (Ras related GTP binding A)
- KCNIP3 (potassium voltage-gated channel interacting protein 3)
- PROM2 (prominin 2)
- SNAPC3 (small nuclear RNA activating complex polypeptide 3)
- ACAA2 (acetyl-CoA acyltransferase 2)
- SCARNA17 (small Cajal body-specific RNA 17)
- MIR4744 (microRNA 4744)
- RPS6 (ribosomal protein S6)
- SCARNA8 (small Cajal body-specific RNA 8)
- PLIN2 (perilipin 2)
- LOC392196 (ubiquitin specific peptidase 17 like family member 2 pseudogene)
- ZNF705D (zinc finger protein 705D)
- ZNF2 (zinc finger protein 2)
- ZNF514 (zinc finger protein 514)
- MRPS5 (mitochondrial ribosomal protein S5)
- MTSS1 (MTSS I-BAR domain containing 1)
- TRIM43B (tripartite motif containing 43B)
- TNK2 (tyrosine kinase non receptor 2)
- LIPG (lipase G, endothelial type)
- SLC51A (solute carrier family 51 member A)
- CER1 (cerberus 1, DAN family BMP antagonist)
- TFRC (transferrin receptor)
- TRIM43 (tripartite motif containing 43)
- FAHD2A (fumarylacetoacetate hydrolase domain containing 2A)
- CFAP144P1 (CFAP144 pseudogene 1)
- CIAO1 (cytosolic iron-sulfur assembly component 1)
- TMEM127 (transmembrane protein 127)
- SNRNP200 (small nuclear ribonucleoprotein U5 subunit 200)
- STARD7 (StAR related lipid transfer domain containing 7)
- STARD7-AS1 (STARD7 antisense RNA 1)
- ITPRIPL1 (ITPRIP like 1)
- ASTL (astacin like metalloendopeptidase)
- DUSP2 (dual specificity phosphatase 2)
- ADRA2B (adrenoceptor alpha 2B)
- GPAT2 (glycerol-3-phosphate acyltransferase 2, mitochondrial)
- FAHD2CP (fumarylacetoacetate hydrolase domain containing 2C, pseudogene)
- TSNARE1 (t-SNARE domain containing 1)
- HAUS6 (HAUS augmin like complex subunit 6)
- MIR4797 (microRNA 4797)
- DLG1-AS1 (DLG1 antisense RNA 1)
- ZDHHC19 (zDHHC palmitoyltransferase 19)

Gene set: PSN1
Human pancreatic adenocarcinoma cell line. (BRENDA Tissue and Enzyme Source Ontology, BTO_0005179)
